Organism: Homo sapiens
Source: GTRD 20.06 (part 2 of 5)
Method: at least one ChIP-seq meta-cluster of the factor in the promoter, -1000 to +100 bp from the transcription start site

Bound genes, continued:
CTNS, CTPS1, CTPS2, CTR9, CTRB1, CTSA, CTSB, CTSC, CTSD, CTSH, CTSS, CTSV, CTSZ, CTTN, CTTNBP2, CTU1, CTU2, CUEDC1, CUL2, CUL3, CUL4A, CUL5, CUL7, CUL9, CUTA,
CUTC, CUX1, CUX2, CWC15, CWC22, CWC25, CWC27, CWF19L1, CWF19L2, CWH43, CX3CR1, CXADR, CXCL11, CXCL12, CXCL16, CXCL3, CXCL5, CXCR3, CXCR5, CXorf58, CXorf66, CXXC4-AS1, CXXC5, CXXC5-AS1, CYB561,
CYB561A3, CYB561D1, CYB561D2, CYB5B, CYB5D1, CYB5D2, CYB5R4, CYBA, CYBB, CYBC1, CYBRD1, CYC1, CYCS, CYCSP5, CYFIP2, CYP1B1, CYP1B1-AS1, CYP26A1, CYP2AB1P, CYP2E1, CYP2T1P, CYP2U1, CYP46A1, CYP4A11, CYP4V2,
CYP51A1, CYP51A1-AS1, CYP7B1, CYREN, CYRIB, CYS1, CYSLTR1, CYSRT1, CYTH1, CYTH3, CYTH4, CYTIP, CYTOR, CZIB, CZIB-DT, DAAM1, DAAM2, DAAM2-AS1, DAB1, DAB2, DACT3, DACT3-AS1, DAD1, DAGLA, DALRD3,
DAND5, DAO, DAP, DAP3, DAPK1, DAPK2, DAPP1, DARS1, DARS1-AS1, DARS2, DAZAP1, DAZL, DBF4, DBF4B, DBIL5P, DBN1, DBNDD1, DBNDD2, DBR1, DBT, DCAF1, DCAF12, DCAF17, DCAF8, DCAKD,
DCBLD2, DCC, DCDC1, DCK, DCLK3, DCLRE1A, DCLRE1B, DCP1A, DCP1B, DCTD, DCTN1, DCTN2, DCTN4, DCTN6, DCTN6-DT, DCTPP1, DCUN1D1, DCUN1D2, DCUN1D4, DCUN1D5, DCXR, DCXR-DT, DDAH2, DDB2, DDHD1,
DDHD2, DDIT4, DDIT4-AS1, DDN, DDOST, DDR1, DDR2, DDX10, DDX11, DDX11-AS1, DDX11L10, DDX11L2, DDX11L5, DDX18, DDX19A, DDX19A-DT, DDX19B, DDX21, DDX23, DDX24, DDX27, DDX31, DDX39B, DDX39B-AS1, DDX3P2,
DDX3Y, DDX41, DDX46, DDX47, DDX49, DDX5, DDX51, DDX52, DDX55, DDX56, DDX59, DDX6, DEAF1, DECR1, DECR2, DEDD, DEDD2, DEF6, DEF8, DEFB109F, DEFB121, DEFB123, DEGS1, DEK, DELEC1,
DEMA1, DENND11, DENND1A, DENND1C, DENND2B, DENND3, DENND3-AS1, DENND4A, DENND4B, DENND5A, DENND5B, DENND5B-AS1, DENND6B, DENR, DEPDC1B, DEPDC5, DEPDC7, DERA, DERL2, DESI1, DESI2, DET1, DEXI, DFFA, DFFB,
DGAT1, DGAT2, DGAT2-DT, DGCR6, DGCR8, DGKA, DGKD, DGKG, DGKH, DGKQ, DGKZ, DGLUCY, DGUOK, DGUOK-AS1, DHCR7, DHCR7-DT, DHDDS, DHDH, DHFR, DHH-AS1, DHODH, DHPS, DHRS1, DHRS11, DHRS12,
DHRS13, DHRS3, DHRS4-AS1, DHRS4L1, DHRS4L2, DHRS7, DHRS7B, DHTKD1, DHX16, DHX30, DHX33, DHX34, DHX38, DHX40, DHX57, DHX58, DHX8, DHX9, DIABLO, DIAPH1, DIAPH1-AS1, DIAPH3, DICER1, DIDO1, DIMT1,
DIO3, DIO3OS, DIP2A, DIP2B, DIP2C, DIPK2A, DIRAS2, DIRAS3, DIRC3, DIS3L, DIS3L-AS1, DIS3L2, DISP2, DISP3, DIXDC1, DKC1, DKK1, DKKL1, DLAT, DLC1, DLD, DLEC1, DLEU2, DLG1, DLG2,
DLG3, DLG4, DLG5, DLGAP1, DLGAP1-AS5, DLGAP4, DLGAP5, DLK2, DLL3, DLL4, DLX1, DMAC2, DMAC2L, DMAP1, DMBT1L1, DMC1, DMD, DMKN, DMPK, DMRT2, DMRTA2, DMTN, DMXL1, DNAAF1, DNAAF10,
DNAAF19, DNAAF3, DNAAF4, DNAAF4-CCPG1, DNAAF9, DNAH10, DNAH11, DNAH17, DNAH2, DNAH6, DNAH7, DNAI3, DNAI7, DNAJA1, DNAJA3, DNAJA4-DT, DNAJB11, DNAJB12, DNAJB13, DNAJB2, DNAJB4, DNAJB6, DNAJB9, DNAJC11, DNAJC12,
DNAJC16, DNAJC17, DNAJC18, DNAJC19, DNAJC2, DNAJC21, DNAJC24, DNAJC25, DNAJC25-GNG10, DNAJC27, DNAJC27-AS1, DNAJC28, DNAJC3, DNAJC3-DT, DNAJC30, DNAJC6, DNAJC7, DNAJC8, DNAJC9, DNAJC9-AS1, DNASE1, DNASE1L3, DNASE2, DND1, DNER,
DNLZ, DNM1, DNM2, DNM3, DNMBP, DNMT3A, DNMT3B, DNPEP, DNPEP-AS1, DNPH1, DNTTIP1, DNTTIP2, DOC2A, DOC2B, DOCK10, DOCK11, DOCK2, DOCK3, DOCK4, DOCK5, DOCK6, DOCK8, DOCK9, DOHH, DOK1,
DOK2, DOK4, DOLK, DOLPP1, DOP1A, DOP1B, DORIP1, DOT1L, DPAGT1, DPCD, DPEP3, DPF1, DPH1, DPH2, DPH3, DPH5, DPH5-DT, DPH6, DPH6-DT, DPH7, DPM3, DPP3, DPP7, DPP8, DPP9,
DPY19L1, DPY19L2P2, DPY30, DPYD, DPYSL2, DPYSL3, DQX1, DRAM1, DRAM2, DRAP1, DRC10, DRC12, DRC2, DRC3, DRC4, DRC5, DRC9, DRD1, DRD3, DRG1, DRG2, DROSHA, DSCAML1, DSCC1, DSE,
DSEL-AS1, DSG2, DSN1, DST, DSTYK, DTD1, DTD2, DTHD1, DTL, DTNA, DTNB, DTWD1, DTWD2, DTX1, DTX4, DUBR, DUS1L, DUS2, DUS3L, DUS4L, DUSP1, DUSP10, DUSP11, DUSP13B, DUSP16,
DUSP19, DUSP2, DUSP22, DUSP23, DUSP3, DUSP4, DUSP7, DUX4L33, DVL1, DVL2, DXO, DYM, DYNC1I2, DYNC1LI2, DYNC1LI2-DT, DYNC2H1, DYNC2I1, DYNC2I2, DYNC2LI1, DYNLL1, DYNLRB2, DYNLT2, DYNLT2B, DYNLT3, DYNLT5,
DYRK1A, DYRK2, DYRK3, DYRK4, DYSF, DZANK1, DZIP1, E2F3, E2F4, E2F6, E4F1, EAF1, EAPP, EARS2, EBAG9, EBAG9P1, EBF1, EBF4, EBLN3P, EBNA1BP2, ECD, ECE1, ECEL1P2, ECHDC1, ECHDC2,
ECHDC3, ECI1, ECI2-DT, ECSIT, ECT2, EDAR, EDC3, EDC4, EDEM2, EDF1, EDN1, EDN2, EEA1, EED, EEF1A1, EEF1A1P4, EEF1A1P45, EEF1AKMT2, EEF1AKMT3, EEF1B2, EEF1D, EEF1E1, EEF1G, EEF2, EEF2K,
EEF2KMT, EEIG2, EEPD1, EFCAB10, EFCAB11, EFCAB12, EFCAB7, EFHC1, EFHD1, EFHD2, EFNA1, EFNA2, EFNA3, EFNA4, EFNA4-EFNA3, EFNA5, EFNB1, EFNB2, EFR3B, EFTUD2, EGF, EGFL7, EGFL8, EGFR-AS1, EGLN2,
EGLN3, EGR2, EGR4, EHBP1-AS1, EHD1, EHD2, EHD3, EHD4, EHF, EHHADH, EHMT1, EI24, EID1, EID2, EID2B, EID3, EIF1, EIF1AY, EIF1B, EIF1P4, EIF2A, EIF2AK1, EIF2AK3, EIF2AK3-DT, EIF2AK4,
EIF2B1, EIF2B2, EIF2B3, EIF2B4, EIF2B5, EIF2D, EIF2S1, EIF2S2, EIF2S3, EIF3A, EIF3B, EIF3E, EIF3F, EIF3G, EIF3H, EIF3J, EIF3J-DT, EIF3K, EIF3KP1, EIF3M, EIF4A1, EIF4A3, EIF4E, EIF4E1B, EIF4E3,
EIF4EBP2, EIF4EBP3, EIF4ENIF1, EIF4G3, EIF4H, EIF5, EIF5A2, EIPR1, ELAC2, ELAPOR1, ELAPOR2, ELAVL1, ELAVL4, ELF1, ELF2, ELF3, ELF4, ELFN1, ELFN1-AS1, ELK1, ELK4, ELL, ELL2, ELL3, ELMO1,
ELMO2, ELMO3, ELMOD2, ELN, ELOA, ELOA-AS1, ELOA2, ELOC, ELOF1, ELOVL1, ELOVL2, ELOVL2-AS1, ELOVL3, ELOVL5, ELOVL6, ELOVL7, ELP1, ELP2, ELP3, ELP5, ELP6, EMC1, EMC1-AS1, EMC10, EMC2,
EMC3, EMC4, EMC6, EMC7, EMC8, EMD, EMG1, EMG1-1, EMID1, EML1, EML2, EML3, EML4, EML5, EML6, EMP1, EMSY, EMSY-DT, EMX1, ENAH, ENC1, ENDOG, ENDOV, ENGASE, ENKD1,
ENKUR, ENO1, ENO2, ENOSF1, ENOX1, ENPP1, ENPP3, ENPP4, ENSG00000004866, ENSG00000063587, ENSG00000100101, ENSG00000103472, ENSG00000105793, ENSG00000105889, ENSG00000111671, ENSG00000111780, ENSG00000111850, ENSG00000115239, ENSG00000119812, ENSG00000120341, ENSG00000122043, ENSG00000124224, ENSG00000124593, ENSG00000132832, ENSG00000137843,
ENSG00000139323, ENSG00000141979, ENSG00000142539, ENSG00000144785, ENSG00000145075, ENSG00000145391, ENSG00000145979, ENSG00000148362, ENSG00000149557, ENSG00000150526, ENSG00000151067, ENSG00000151327, ENSG00000154874, ENSG00000156273, ENSG00000158169, ENSG00000159216, ENSG00000159239, ENSG00000159247, ENSG00000159712, ENSG00000162840, ENSG00000163156, ENSG00000163602, ENSG00000164053, ENSG00000166104, ENSG00000166848,
ENSG00000167774, ENSG00000167807, ENSG00000168852, ENSG00000169084, ENSG00000169093, ENSG00000170919, ENSG00000171570, ENSG00000172014, ENSG00000173366, ENSG00000175170, ENSG00000175741, ENSG00000176124, ENSG00000176222, ENSG00000176700, ENSG00000176882, ENSG00000176933, ENSG00000177337, ENSG00000177418, ENSG00000177855, ENSG00000178734, ENSG00000178882, ENSG00000179082, ENSG00000179342, ENSG00000180071, ENSG00000180385,
ENSG00000180610, ENSG00000181135, ENSG00000181222, ENSG00000181741, ENSG00000182021, ENSG00000182057, ENSG00000182109, ENSG00000182621, ENSG00000183148, ENSG00000183308, ENSG00000183586, ENSG00000183674, ENSG00000183929, ENSG00000184220, ENSG00000184414, ENSG00000184523, ENSG00000185168, ENSG00000186301, ENSG00000186369, ENSG00000186448, ENSG00000186854, ENSG00000188002, ENSG00000188223, ENSG00000188365, ENSG00000188985,
ENSG00000196096, ENSG00000196295, ENSG00000196605, ENSG00000196951, ENSG00000197536, ENSG00000197912, ENSG00000197943, ENSG00000198106, ENSG00000198211, ENSG00000198948, ENSG00000199883, ENSG00000200084, ENSG00000202344, ENSG00000202360, ENSG00000203321, ENSG00000203441, ENSG00000203497, ENSG00000203546, ENSG00000203709, ENSG00000203761, ENSG00000203804, ENSG00000204053, ENSG00000204060, ENSG00000204121, ENSG00000204188,
ENSG00000204403, ENSG00000204791, ENSG00000204860, ENSG00000205361, ENSG00000205534, ENSG00000205625, ENSG00000205822, ENSG00000206120, ENSG00000206145, ENSG00000206417, ENSG00000206549, ENSG00000206828, ENSG00000211808, ENSG00000212127, ENSG00000212528, ENSG00000212978, ENSG00000213018, ENSG00000213160, ENSG00000213172, ENSG00000213209, ENSG00000213228, ENSG00000213310, ENSG00000213443, ENSG00000213644, ENSG00000213885,
ENSG00000213888, ENSG00000213904, ENSG00000213999, ENSG00000214106, ENSG00000214189, ENSG00000214222, ENSG00000214283, ENSG00000214347, ENSG00000214369, ENSG00000214439, ENSG00000214559, ENSG00000214659, ENSG00000214807, ENSG00000214826, ENSG00000214900, ENSG00000214999, ENSG00000215086, ENSG00000215154, ENSG00000215158, ENSG00000215177, ENSG00000215296, ENSG00000215380, ENSG00000215440, ENSG00000215447, ENSG00000215464,
ENSG00000215790, ENSG00000215838, ENSG00000215864, ENSG00000215878, ENSG00000216378, ENSG00000216519, ENSG00000216523, ENSG00000216621, ENSG00000217094, ENSG00000217372, ENSG00000217495, ENSG00000217643, ENSG00000217746, ENSG00000217801, ENSG00000217825, ENSG00000218574, ENSG00000218965, ENSG00000219085, ENSG00000219163, ENSG00000219487, ENSG00000219553, ENSG00000220347, ENSG00000220412, ENSG00000220804, ENSG00000221514,
ENSG00000223282, ENSG00000223349, ENSG00000223398, ENSG00000223419, ENSG00000223458, ENSG00000223473, ENSG00000223475, ENSG00000223479, ENSG00000223503, ENSG00000223508, ENSG00000223546, ENSG00000223599, ENSG00000223612, ENSG00000223635, ENSG00000223653, ENSG00000223734, ENSG00000223741, ENSG00000223768, ENSG00000223797, ENSG00000223804, ENSG00000223935, ENSG00000224001, ENSG00000224032, ENSG00000224086, ENSG00000224093,
ENSG00000224110, ENSG00000224128, ENSG00000224129, ENSG00000224240, ENSG00000224263, ENSG00000224311, ENSG00000224318, ENSG00000224321, ENSG00000224358, ENSG00000224366, ENSG00000224407, ENSG00000224418, ENSG00000224441, ENSG00000224465, ENSG00000224616, ENSG00000224680, ENSG00000224786, ENSG00000224886, ENSG00000224897, ENSG00000224988, ENSG00000225039, ENSG00000225046, ENSG00000225138, ENSG00000225173, ENSG00000225176,
ENSG00000225185, ENSG00000225216, ENSG00000225336, ENSG00000225345, ENSG00000225347, ENSG00000225360, ENSG00000225422, ENSG00000225446, ENSG00000225480, ENSG00000225506, ENSG00000225510, ENSG00000225511, ENSG00000225513, ENSG00000225672, ENSG00000225720, ENSG00000225727, ENSG00000225741, ENSG00000225746, ENSG00000225760, ENSG00000225795, ENSG00000225806, ENSG00000225813, ENSG00000225880, ENSG00000225885, ENSG00000225914,
ENSG00000225938, ENSG00000225969, ENSG00000225979, ENSG00000226025, ENSG00000226048, ENSG00000226200, ENSG00000226205, ENSG00000226212, ENSG00000226233, ENSG00000226239, ENSG00000226243, ENSG00000226314, ENSG00000226355, ENSG00000226419, ENSG00000226435, ENSG00000226441, ENSG00000226445, ENSG00000226659, ENSG00000226668, ENSG00000226747, ENSG00000226756, ENSG00000226767, ENSG00000226803, ENSG00000226822, ENSG00000226838,
ENSG00000226840, ENSG00000226853, ENSG00000226875, ENSG00000226881, ENSG00000226886, ENSG00000226912, ENSG00000226942, ENSG00000226945, ENSG00000226954, ENSG00000226965, ENSG00000226968, ENSG00000227008, ENSG00000227036, ENSG00000227078, ENSG00000227245, ENSG00000227370, ENSG00000227398, ENSG00000227486, ENSG00000227487, ENSG00000227508, ENSG00000227540, ENSG00000227585, ENSG00000227710, ENSG00000227775, ENSG00000227776,
ENSG00000227790, ENSG00000227799, ENSG00000227938, ENSG00000227959, ENSG00000227969, ENSG00000228043, ENSG00000228056, ENSG00000228262, ENSG00000228274, ENSG00000228288, ENSG00000228293, ENSG00000228327, ENSG00000228340, ENSG00000228432, ENSG00000228507, ENSG00000228512, ENSG00000228590, ENSG00000228616, ENSG00000228624, ENSG00000228703, ENSG00000228709, ENSG00000228721, ENSG00000228757, ENSG00000228801, ENSG00000228839,
ENSG00000228933, ENSG00000228953, ENSG00000228956, ENSG00000229017, ENSG00000229036, ENSG00000229083, ENSG00000229112, ENSG00000229162, ENSG00000229172, ENSG00000229204, ENSG00000229217, ENSG00000229228, ENSG00000229276, ENSG00000229291, ENSG00000229331, ENSG00000229388, ENSG00000229421, ENSG00000229473, ENSG00000229498, ENSG00000229519, ENSG00000229539, ENSG00000229559, ENSG00000229582, ENSG00000229715, ENSG00000229766,
ENSG00000229816, ENSG00000229862, ENSG00000229922, ENSG00000229931, ENSG00000229947, ENSG00000229970, ENSG00000229989, ENSG00000230039, ENSG00000230051, ENSG00000230084, ENSG00000230104, ENSG00000230124, ENSG00000230140, ENSG00000230157, ENSG00000230185, ENSG00000230284, ENSG00000230313, ENSG00000230385, ENSG00000230400, ENSG00000230415, ENSG00000230428, ENSG00000230482, ENSG00000230501, ENSG00000230515, ENSG00000230555,
ENSG00000230641, ENSG00000230658, ENSG00000230731, ENSG00000230866, ENSG00000230899, ENSG00000230910, ENSG00000230955, ENSG00000231004, ENSG00000231136, ENSG00000231150, ENSG00000231187, ENSG00000231207, ENSG00000231231, ENSG00000231234, ENSG00000231292, ENSG00000231335, ENSG00000231392, ENSG00000231424, ENSG00000231441, ENSG00000231503, ENSG00000231512, ENSG00000231544, ENSG00000231547, ENSG00000231584, ENSG00000231625,
ENSG00000231703, ENSG00000231770, ENSG00000231793, ENSG00000231840, ENSG00000231856, ENSG00000231909, ENSG00000231916, ENSG00000231933, ENSG00000231976, ENSG00000231991, ENSG00000232022, ENSG00000232044, ENSG00000232063, ENSG00000232065, ENSG00000232098, ENSG00000232118, ENSG00000232142, ENSG00000232162, ENSG00000232202, ENSG00000232457, ENSG00000232503, ENSG00000232504, ENSG00000232696, ENSG00000232756, ENSG00000232788,
ENSG00000232874, ENSG00000232909, ENSG00000232912, ENSG00000232947, ENSG00000232958, ENSG00000232983, ENSG00000233008, ENSG00000233081, ENSG00000233170, ENSG00000233225, ENSG00000233352, ENSG00000233396, ENSG00000233487, ENSG00000233492, ENSG00000233509, ENSG00000233529, ENSG00000233626, ENSG00000233656, ENSG00000233665, ENSG00000233695, ENSG00000233720, ENSG00000233797, ENSG00000233825, ENSG00000233860, ENSG00000233871,
ENSG00000233975, ENSG00000234008, ENSG00000234062, ENSG00000234076, ENSG00000234174, ENSG00000234233, ENSG00000234279, ENSG00000234282, ENSG00000234283, ENSG00000234356, ENSG00000234383, ENSG00000234569, ENSG00000234571, ENSG00000234663, ENSG00000234685, ENSG00000234695, ENSG00000234699, ENSG00000234713, ENSG00000234928, ENSG00000234961, ENSG00000235009, ENSG00000235013, ENSG00000235021, ENSG00000235035, ENSG00000235044,
ENSG00000235088, ENSG00000235108, ENSG00000235151, ENSG00000235181, ENSG00000235237, ENSG00000235267, ENSG00000235280, ENSG00000235308, ENSG00000235366, ENSG00000235371, ENSG00000235513, ENSG00000235546, ENSG00000235734, ENSG00000235790, ENSG00000235813, ENSG00000235910, ENSG00000235944, ENSG00000235988, ENSG00000236008, ENSG00000236153, ENSG00000236255, ENSG00000236307, ENSG00000236352, ENSG00000236405, ENSG00000236445,
ENSG00000236504, ENSG00000236519, ENSG00000236527, ENSG00000236542, ENSG00000236569, ENSG00000236583, ENSG00000236591, ENSG00000236617, ENSG00000236658, ENSG00000236698, ENSG00000236711, ENSG00000236773, ENSG00000236816, ENSG00000236834, ENSG00000236869, ENSG00000236930, ENSG00000236972, ENSG00000236993, ENSG00000237021, ENSG00000237054, ENSG00000237073, ENSG00000237092, ENSG00000237107, ENSG00000237126, ENSG00000237158,
ENSG00000237166, ENSG00000237193, ENSG00000237265, ENSG00000237274, ENSG00000237276, ENSG00000237298, ENSG00000237352, ENSG00000237398, ENSG00000237453, ENSG00000237557, ENSG00000237585, ENSG00000237590, ENSG00000237753, ENSG00000237786, ENSG00000237797, ENSG00000237863, ENSG00000237879, ENSG00000237945, ENSG00000237980, ENSG00000238063, ENSG00000238084, ENSG00000238094, ENSG00000238132, ENSG00000238143, ENSG00000238164,
ENSG00000238166, ENSG00000238221, ENSG00000238279, ENSG00000238287, ENSG00000238290, ENSG00000238344, ENSG00000239445, ENSG00000239500, ENSG00000239524, ENSG00000239539, ENSG00000239828, ENSG00000239899, ENSG00000239911, ENSG00000239944, ENSG00000239969, ENSG00000239985, ENSG00000240006, ENSG00000240050, ENSG00000240063, ENSG00000240180, ENSG00000240328, ENSG00000240338, ENSG00000240429, ENSG00000240524, ENSG00000240667,
ENSG00000240875, ENSG00000241146, ENSG00000241228, ENSG00000241641, ENSG00000241859, ENSG00000242073, ENSG00000242154, ENSG00000242244, ENSG00000242262, ENSG00000242337, ENSG00000242387, ENSG00000242507, ENSG00000242552, ENSG00000242735, ENSG00000242759, ENSG00000242791, ENSG00000242797, ENSG00000243022, ENSG00000243024, ENSG00000243295, ENSG00000243300, ENSG00000243440, ENSG00000243491, ENSG00000243501, ENSG00000244036,
ENSG00000244065, ENSG00000244144, ENSG00000244153, ENSG00000244239, ENSG00000244283, ENSG00000244310, ENSG00000244513, ENSG00000244560, ENSG00000244573, ENSG00000244619, ENSG00000244627, ENSG00000244668, ENSG00000245261, ENSG00000245322, ENSG00000245330, ENSG00000245526, ENSG00000245552, ENSG00000245694, ENSG00000245750, ENSG00000245904, ENSG00000245910, ENSG00000245958, ENSG00000246250, ENSG00000246560, ENSG00000246982,
ENSG00000247134, ENSG00000247199, ENSG00000247324, ENSG00000247381, ENSG00000247570, ENSG00000247699, ENSG00000248161, ENSG00000248227, ENSG00000248231, ENSG00000248235, ENSG00000248275, ENSG00000248347, ENSG00000248503, ENSG00000248537, ENSG00000248571, ENSG00000248578, ENSG00000248587, ENSG00000248626, ENSG00000248652, ENSG00000248668, ENSG00000248727, ENSG00000248794, ENSG00000248795, ENSG00000248821, ENSG00000248846,
ENSG00000248884, ENSG00000248903, ENSG00000248925, ENSG00000248926, ENSG00000248958, ENSG00000248993, ENSG00000248996, ENSG00000249085, ENSG00000249096, ENSG00000249209, ENSG00000249216, ENSG00000249240, ENSG00000249249, ENSG00000249334, ENSG00000249421, ENSG00000249494, ENSG00000249540, ENSG00000249572, ENSG00000249673, ENSG00000249679, ENSG00000249738, ENSG00000249741, ENSG00000249743, ENSG00000249755, ENSG00000249829,
ENSG00000249834, ENSG00000249881, ENSG00000249888, ENSG00000250027, ENSG00000250039, ENSG00000250061, ENSG00000250080, ENSG00000250115, ENSG00000250159, ENSG00000250195, ENSG00000250222, ENSG00000250264, ENSG00000250299, ENSG00000250330, ENSG00000250343, ENSG00000250400, ENSG00000250508, ENSG00000250519, ENSG00000250562, ENSG00000250573, ENSG00000250602, ENSG00000250634, ENSG00000250644, ENSG00000250692, ENSG00000250705,
ENSG00000250762, ENSG00000250770, ENSG00000250910, ENSG00000250914, ENSG00000251079, ENSG00000251118, ENSG00000251151, ENSG00000251161, ENSG00000251235, ENSG00000251301, ENSG00000251317, ENSG00000251396, ENSG00000251445, ENSG00000251461, ENSG00000251508, ENSG00000251516, ENSG00000251537, ENSG00000251550, ENSG00000251583, ENSG00000251604, ENSG00000251680, ENSG00000252296, ENSG00000252804, ENSG00000252850, ENSG00000253172,
ENSG00000253234, ENSG00000253266, ENSG00000253290, ENSG00000253326, ENSG00000253364, ENSG00000253382, ENSG00000253390, ENSG00000253395, ENSG00000253434, ENSG00000253445, ENSG00000253477, ENSG00000253535, ENSG00000253549, ENSG00000253582, ENSG00000253603, ENSG00000253605, ENSG00000253633, ENSG00000253669, ENSG00000253677, ENSG00000253695, ENSG00000253720, ENSG00000253771, ENSG00000253798, ENSG00000253801, ENSG00000253817,
ENSG00000253821, ENSG00000253865, ENSG00000253882, ENSG00000253893, ENSG00000253894, ENSG00000253917, ENSG00000253966, ENSG00000254010, ENSG00000254027, ENSG00000254042, ENSG00000254131, ENSG00000254240, ENSG00000254279, ENSG00000254333, ENSG00000254363, ENSG00000254456, ENSG00000254554, ENSG00000254610, ENSG00000254670, ENSG00000254678, ENSG00000254692, ENSG00000254699, ENSG00000254732, ENSG00000254779, ENSG00000254786,
ENSG00000254791, ENSG00000254854, ENSG00000254860, ENSG00000254893, ENSG00000254906, ENSG00000254929, ENSG00000254973, ENSG00000255045, ENSG00000255054, ENSG00000255093, ENSG00000255104, ENSG00000255121, ENSG00000255136, ENSG00000255141, ENSG00000255144, ENSG00000255146, ENSG00000255159, ENSG00000255182, ENSG00000255198, ENSG00000255234, ENSG00000255254, ENSG00000255267, ENSG00000255292, ENSG00000255299, ENSG00000255311,
ENSG00000255326, ENSG00000255370, ENSG00000255401, ENSG00000255439, ENSG00000255502, ENSG00000255513, ENSG00000255518, ENSG00000255533, ENSG00000255539, ENSG00000255672, ENSG00000255760, ENSG00000255790, ENSG00000255872, ENSG00000255900, ENSG00000255968, ENSG00000256007, ENSG00000256028, ENSG00000256035, ENSG00000256073, ENSG00000256128, ENSG00000256164, ENSG00000256171, ENSG00000256248, ENSG00000256263, ENSG00000256379,
ENSG00000256385, ENSG00000256500, ENSG00000256514, ENSG00000256566, ENSG00000256594, ENSG00000256632, ENSG00000256640, ENSG00000256810, ENSG00000256825, ENSG00000256826, ENSG00000256861, ENSG00000256948, ENSG00000256950, ENSG00000256984, ENSG00000257129, ENSG00000257135, ENSG00000257155, ENSG00000257221, ENSG00000257225, ENSG00000257252, ENSG00000257289, ENSG00000257433, ENSG00000257489, ENSG00000257497, ENSG00000257569,
ENSG00000257599, ENSG00000257622, ENSG00000257681, ENSG00000257767, ENSG00000257800, ENSG00000257808, ENSG00000257818, ENSG00000257830, ENSG00000257921, ENSG00000257954, ENSG00000258017, ENSG00000258038, ENSG00000258048, ENSG00000258082, ENSG00000258130, ENSG00000258186, ENSG00000258230, ENSG00000258253, ENSG00000258256, ENSG00000258325, ENSG00000258373, ENSG00000258404, ENSG00000258446, ENSG00000258457, ENSG00000258465,
ENSG00000258469, ENSG00000258539, ENSG00000258570, ENSG00000258591, ENSG00000258623, ENSG00000258633, ENSG00000258658, ENSG00000258665, ENSG00000258668, ENSG00000258704, ENSG00000258777, ENSG00000258881, ENSG00000258924, ENSG00000258941, ENSG00000258957, ENSG00000258964, ENSG00000258971, ENSG00000258999, ENSG00000259054, ENSG00000259059, ENSG00000259068, ENSG00000259115, ENSG00000259130, ENSG00000259132, ENSG00000259164,
ENSG00000259215, ENSG00000259251, ENSG00000259279, ENSG00000259288, ENSG00000259316, ENSG00000259337, ENSG00000259338, ENSG00000259354, ENSG00000259363, ENSG00000259372, ENSG00000259375, ENSG00000259378, ENSG00000259404, ENSG00000259424, ENSG00000259425, ENSG00000259466, ENSG00000259467, ENSG00000259474, ENSG00000259475, ENSG00000259498, ENSG00000259564, ENSG00000259580, ENSG00000259609, ENSG00000259630, ENSG00000259641,
ENSG00000259669, ENSG00000259687, ENSG00000259717, ENSG00000259725, ENSG00000259747, ENSG00000259753, ENSG00000259826, ENSG00000259867, ENSG00000259918, ENSG00000259943, ENSG00000259953, ENSG00000259984, ENSG00000260000, ENSG00000260007, ENSG00000260018, ENSG00000260031, ENSG00000260057, ENSG00000260101, ENSG00000260148, ENSG00000260170, ENSG00000260173, ENSG00000260209, ENSG00000260213, ENSG00000260233, ENSG00000260249,
ENSG00000260274, ENSG00000260281, ENSG00000260282, ENSG00000260285, ENSG00000260338, ENSG00000260342, ENSG00000260352, ENSG00000260404, ENSG00000260411, ENSG00000260420, ENSG00000260430, ENSG00000260493, ENSG00000260498, ENSG00000260526, ENSG00000260537, ENSG00000260565, ENSG00000260571, ENSG00000260608, ENSG00000260624, ENSG00000260650, ENSG00000260657, ENSG00000260669, ENSG00000260688, ENSG00000260729, ENSG00000260735,
ENSG00000260742, ENSG00000260774, ENSG00000260778, ENSG00000260861, ENSG00000260923, ENSG00000260944, ENSG00000261007, ENSG00000261029, ENSG00000261047, ENSG00000261067, ENSG00000261202, ENSG00000261220, ENSG00000261265, ENSG00000261303, ENSG00000261416, ENSG00000261431, ENSG00000261459, ENSG00000261471, ENSG00000261485, ENSG00000261514, ENSG00000261522, ENSG00000261553, ENSG00000261717, ENSG00000261804, ENSG00000261832,
ENSG00000261884, ENSG00000262001, ENSG00000262099, ENSG00000262235, ENSG00000262304, ENSG00000262420, ENSG00000262481, ENSG00000262560, ENSG00000262583, ENSG00000262587, ENSG00000262681, ENSG00000262691, ENSG00000262728, ENSG00000262810, ENSG00000262879, ENSG00000263063, ENSG00000263125, ENSG00000263212, ENSG00000263237, ENSG00000263307, ENSG00000263370, ENSG00000263482, ENSG00000263682, ENSG00000263809, ENSG00000263862,
ENSG00000263884, ENSG00000263917, ENSG00000264029, ENSG00000264031, ENSG00000264057, ENSG00000264093, ENSG00000264138, ENSG00000264148, ENSG00000264289, ENSG00000264300, ENSG00000264443, ENSG00000264488, ENSG00000264538, ENSG00000264668, ENSG00000264772, ENSG00000264775, ENSG00000264813, ENSG00000264845, ENSG00000264920, ENSG00000265818, ENSG00000265907, ENSG00000266149, ENSG00000266202, ENSG00000266302, ENSG00000266441,
ENSG00000266575, ENSG00000266844, ENSG00000266865, ENSG00000266933, ENSG00000266950, ENSG00000266955, ENSG00000266969, ENSG00000267001, ENSG00000267002, ENSG00000267022, ENSG00000267059, ENSG00000267110, ENSG00000267120, ENSG00000267121, ENSG00000267140, ENSG00000267144, ENSG00000267173, ENSG00000267174, ENSG00000267188, ENSG00000267191, ENSG00000267228, ENSG00000267239, ENSG00000267261, ENSG00000267278, ENSG00000267280,
ENSG00000267282, ENSG00000267312, ENSG00000267321, ENSG00000267325, ENSG00000267334, ENSG00000267335, ENSG00000267340, ENSG00000267360, ENSG00000267375, ENSG00000267395, ENSG00000267396, ENSG00000267422, ENSG00000267471, ENSG00000267475, ENSG00000267477, ENSG00000267519, ENSG00000267533, ENSG00000267550, ENSG00000267552, ENSG00000267570, ENSG00000267581, ENSG00000267583, ENSG00000267595, ENSG00000267598, ENSG00000267654,
ENSG00000267676, ENSG00000267737, ENSG00000267740, ENSG00000267750, ENSG00000267760, ENSG00000267764, ENSG00000267827, ENSG00000267852, ENSG00000267905, ENSG00000267980, ENSG00000267986, ENSG00000268061, ENSG00000268107, ENSG00000268133, ENSG00000268163, ENSG00000268173, ENSG00000268186, ENSG00000268266, ENSG00000268267, ENSG00000268400, ENSG00000268643, ENSG00000268742, ENSG00000268750, ENSG00000268784, ENSG00000268790,
ENSG00000268804, ENSG00000268858, ENSG00000268870, ENSG00000268889, ENSG00000269026, ENSG00000269107, ENSG00000269118, ENSG00000269139, ENSG00000269181, ENSG00000269243, ENSG00000269307, ENSG00000269388, ENSG00000269473, ENSG00000269476, ENSG00000269514, ENSG00000269533, ENSG00000269590, ENSG00000269711, ENSG00000269721, ENSG00000269859, ENSG00000269921, ENSG00000269954, ENSG00000269961, ENSG00000270136, ENSG00000270149,
ENSG00000270202, ENSG00000270228, ENSG00000270269, ENSG00000270282, ENSG00000270316, ENSG00000270330, ENSG00000270332, ENSG00000270344, ENSG00000270419, ENSG00000270435, ENSG00000270549, ENSG00000270578, ENSG00000270604, ENSG00000270607, ENSG00000270673, ENSG00000270685, ENSG00000270708, ENSG00000270761, ENSG00000270876, ENSG00000270889, ENSG00000270902, ENSG00000270977, ENSG00000270982, ENSG00000271002, ENSG00000271022

Factor: STAG1 (STAG1 cohesin complex component)
